Gene set: MP:0004678 split xiphoid process
Species: Mus musculus
Database: Enrichr library MGI Mammalian Phenotype 2017
Set type: genes associated with a phenotype

Genes (14):
Dppa4 Crebbp Fgfr2 Sema3a Bmp4 Chuk Tapt1 Nxn Smarcad1 Dvl3 Col27a1 Gpc3 Irf6 Sh3pxd2a
